GO term: cellular detoxification of aldehyde
Species: Saccharomyces cerevisiae S288C
Database: Gene Ontology annotations
Description: Any process carried out at the cellular level that reduces or removes the toxicity of an aldehyde. These may include transport of aldehydes away from sensitive areas and to compartments or complexes whose purpose is sequestration of the toxic substance.
Identifier: GO:0110095
Parent terms: is a cellular detoxification; part of cellular response to aldehyde
Child terms with annotated genes: formaldehyde catabolic process (3); cellular detoxification of methylglyoxal (7)
Aspect: biological process
Evidence codes: IMP mutant phenotype

Genes annotated directly (1):
- OSI1 (Osi1p): involved in, IMP PMID:19854918

Further genes annotated to more specific terms (10):
- FDH1 (formate dehydrogenase (NAD+))
- GLO1 (lactoylglutathione lyase GLO1)
- GLO2 (hydroxyacylglutathione hydrolase GLO2)
- GLO4 (hydroxyacylglutathione hydrolase GLO4)
- HSP31 (glutathione-independent methylglyoxalase)
- HSP32 (glutathione-independent methylglyoxalase family protein)
- HSP33 (glutathione-independent methylglyoxalase family protein)
- SFA1 (bifunctional alcohol dehydrogenase/S-(hydroxymethyl)glutathione dehydrogenase)
- SNO4 (glutathione-independent methylglyoxalase family protein)
- YJL068C (S-formylglutathione hydrolase)
